U2-type catalytic step 1 spliceosome
Canis lupus familiaris, Gene Ontology annotations

A spliceosomal complex that is formed by the displacement of the U1 and U4 snRNPs from the precatalytic spliceosome; the U2, U5 and U6 snRNPs remain associated with the mRNA. This complex, sometimes called the activated spliceosome, is the catalytically active form of the spliceosome, and includes many proteins in addition to those found in the U2, and U5 and U6 snRNPs.

Identifier: GO:0071006
Synonyms: major catalytic step 1 spliceosome; U2-type activated spliceosome
Parent terms: is a U2-type spliceosomal complex; is a catalytic step 1 spliceosome
Aspect: cellular component
Evidence codes: IBA biological aspect of ancestor; IEA electronic annotation

Genes annotated directly (3):
- RBM22 (RNA binding motif protein 22): part of, IBA; IEA
- YJU2 (YJU2 splicing factor homolog): part of, IBA; IEA
- A0A8I3PSY8: part of, IBA; IEA

Genes annotated directly: part of, IEA (42):
SF3A1, DHX16, PPIL2, EFTUD2, XAB2, LOC119874741, EIF4A3, CASC3, SF3B4, CWC25, RBM8A, CIRSR, SF3B1, PRKRIP1, PRPF19, SLU7, LOC611221, SRRM1, CDC5L, RBMX2, SF3A2, PPIL4, WDR70, AQR, PRPF8,
PPWD1, ISY1, PLRG1, SF3B3, SNIP1, SF3B2, DHX8, CRNKL1, SF3B5, SNRPB, DHX38, CACTIN, BCAS2, CWC22, PSME3IP1, SNRNP40, BUD13
